# ACTA2-AS1

Organism: Homo sapiens
Source: Enrichr library lncHUB lncRNA Co-Expression
Set type: genes whose expression correlates most with the named gene across public RNA-seq samples
Resource: https://amp.pharm.mssm.edu/lnchub/

Genes (100):
ACTA2, ACTG2, ACTN1, ADGRA2, ALDH1B1, ANTXR2, AOC3, ARHGAP10, ASB2, BAG2, C11orf96, CACNA1C, CALD1, CAVIN1, CDC42EP3, CFL2, CHRDL2, CNN1, CSRP1, DACT3, DES, DIXDC1, DMPK, DSTN, EDNRA,
EMILIN1, EOGT, FBXL22, FBXO32, FERMT2, FILIP1, FILIP1L, FLNA, FLNC, GJC1, ILK, INPP5A, IRAG1, ITGA8, ITGB1BP2, JPH2, KANK2, KCNMA1, KCNMB1, LIMS2, LMOD1, LPP, MAP3K20, MRGPRF, MSRB3,
MYH11, MYL9, MYLK, MYOCD, NDE1, NEXN, NIBAN1, PALLD, PARVA, PCSK7, PDLIM3, PDLIM7, PDZRN3, PGM5, PLN, POPDC2, PPP1R12A, PPP1R12B, PPP1R14A, PRELP, PRKG1, RAB23, RAB9B, RAP1A, RASL12,
RBPMS, SEL1L2, SELENOM, SGCA, SLMAP, SMTN, SORBS1, SPEG, SPOP, SRF, STON1, SVIL, SYNM, SYNPO2, TAF10, TAGLN, TCF23, TGFB1I1, TMEM200B, TNS1, TPM1, TPM2, TRPC4, TSPAN2, VCL
